Gene set: Enophthalmos
Species: Homo sapiens
Database: Enrichr library DisGeNET
Set type: genes associated with a disease
Resource: https://www.disgenet.org

Genes (103):
SEPTIN9, AGL, ARNT2, ATAD3A, BCR, CAMTA1, CDKL5, CHN1, COL25A1, CREBBP, CRKL, CRPPA, DCPS, DEAF1, DIS3L2, DNM1L, DPYD, DYRK1A, EBF3, EEF1A2, EP300, ERCC1, ERCC2, ERCC4, ERCC6,
FBN1, FBXO31, FIBP, FLII, FMR1, GABRD, GATAD2B, GJA5, GJA8, GORAB, GRIA3, GSC, HDAC4, HDAC8, HHAT, HYLS1, IQSEC2, JAG1, KCNAB2, KCNQ2, KCNQ3, KDM5C, KIDINS220, KIF7, LARP7,
LAS1L, MAFB, MAPK1, MEIS2, MYH3, NALCN, NDP, OCRL, OPHN1, ORAI1, PHF6, PIEZO2, PIGY, PIK3R1, PLEC, POU1F1, PPP2R5D, PRDM16, PRMT7, PRRT2, PYCR1, RAB3GAP1, RAI1, RARS2, RERE,
SBDS, SCN2A, SCN8A, SH3PXD2B, SHANK3, SIN3A, SKI, SMAD4, SON, SRC, SRCAP, SSR4, STAT3, STIM1, TAFAZZIN, TBC1D20, TBCE, TBL1XR1, TBX15, TCF4, THOC6, TMEM237, TTI2, UBE2A, UBE3A,
WAC, XRCC4, ZBTB20
